intellectual developmental disorder, autosomal dominant 50, with behavioral abnormalities
Homo sapiens, GenCC gene-disease validity submissions

Identifier: MONDO:0030916

Genes (1):
- NAA15 (N-alpha-acetyltransferase 15, NatA auxiliary subunit): definitive (autosomal dominant, Ambry Genetics); strong (autosomal dominant, Illumina) PMID:12888564 PMID:28191889; strong (autosomal dominant, Labcorp Genetics (formerly Invitae)) PMID:27824329 PMID:28191889; strong (autosomal dominant, PanelApp Australia) PMID:28191889 PMID:28990276; 1 more
